# positive regulation of autophagy

Organism: Aspergillus nidulans FGSC A4
Source: Gene Ontology annotations
Aspect: biological process
Evidence codes: IBA biological aspect of ancestor; IEA electronic annotation

Any process that activates, maintains or increases the rate of autophagy. Autophagy is the process in which cells digest parts of their own cytoplasm.

Genes annotated directly (5):
- iml1 (GTPase-activating protein IML1): involved in, IBA
- cdcA (phosphoprotein phosphatase CDC14): involved in, IEA
- npr3: involved in, IBA
- kin28 (TFIIH complex serine/threonine-protein kinase subunit KIN28): involved in, IEA
- cpcB (guanine nucleotide-binding protein subunit beta): involved in, IEA

Further genes annotated to more specific terms (5):
- ANIA_04518 (WD repeat protein)
- ANIA_09467 (protein phosphatase 2A regulatory subunit RTS1)
- ANIA_01545 (protein phosphatase 2A regulatory subunit CDC55)
- ANIA_06590 (putative GTPase activating protein (Tsc2))
- esa1

Identifier: GO:0010508
Parent terms: is a positive regulation of catabolic process; is a regulation of autophagy
Regulates: positively regulates autophagy
Child terms with annotated genes: positive regulation of macroautophagy (6)
